Organism: Homo sapiens
Source: miEAA, GO Annotations indirect mature

microRNAs (90):
- hsa-miR-1-3p
- hsa-miR-10a-5p
- hsa-miR-10b-5p
- hsa-miR-1224-3p
- hsa-miR-125a-3p
- hsa-miR-1292-3p
- hsa-miR-1303
- hsa-miR-142-5p
- hsa-miR-148a-5p
- hsa-miR-149-5p
- hsa-miR-150-5p
- hsa-miR-155-5p
- hsa-miR-1827
- hsa-miR-186-3p
- hsa-miR-1910-3p
- hsa-miR-19a-3p
- hsa-miR-19b-3p
- hsa-miR-2114-5p
- hsa-miR-298
- hsa-miR-29b-2-5p
- hsa-miR-3065-5p
- hsa-miR-3130-3p
- hsa-miR-3147
- hsa-miR-3153
- hsa-miR-3190-5p
- hsa-miR-335-3p
- hsa-miR-335-5p
- hsa-miR-339-5p
- hsa-miR-340-5p
- hsa-miR-3620-3p
- hsa-miR-3682-5p
- hsa-miR-3692-5p
- hsa-miR-378a-5p
- hsa-miR-3926
- hsa-miR-3934-5p
- hsa-miR-3942-3p
- hsa-miR-4252
- hsa-miR-4299
- hsa-miR-4310
- hsa-miR-4425
- hsa-miR-450a-1-3p
- hsa-miR-4668-5p
- hsa-miR-4720-5p
- hsa-miR-4731-5p
- hsa-miR-4793-3p
- hsa-miR-488-3p
- hsa-miR-5002-5p
- hsa-miR-500a-3p
- hsa-miR-500a-5p
- hsa-miR-501-5p
- hsa-miR-508-5p
- hsa-miR-5089-5p
- hsa-miR-542-3p
- hsa-miR-548av-3p
- hsa-miR-548s
- hsa-miR-554
- hsa-miR-5588-3p
- hsa-miR-5589-5p
- hsa-miR-5590-3p
- hsa-miR-5690
- hsa-miR-615-3p
- hsa-miR-619-5p
- hsa-miR-625-5p
- hsa-miR-640
- hsa-miR-6506-5p
- hsa-miR-6511a-5p
- hsa-miR-6512-3p
- hsa-miR-659-3p
- hsa-miR-6720-5p
- hsa-miR-6733-5p
- hsa-miR-6739-5p
- hsa-miR-6746-5p
- hsa-miR-6748-3p
- hsa-miR-6765-3p
- hsa-miR-6771-5p
- hsa-miR-6778-3p
- hsa-miR-6787-3p
- hsa-miR-6790-3p
- hsa-miR-6804-3p
- hsa-miR-6821-3p
- hsa-miR-6849-3p
- hsa-miR-7-1-3p
- hsa-miR-7-2-3p
- hsa-miR-7152-3p
- hsa-miR-7157-5p
- hsa-miR-764
- hsa-miR-766-3p
- hsa-miR-7703
- hsa-miR-7977
- hsa-miR-8066

microRNA set: positive regulation of cAMP-mediated signaling (GO:0043950)
